GOBP_HORMONE_BIOSYNTHETIC_PROCESS
Mus musculus, MSigDB 2026.2.Mm, GO biological process

hormone biosynthetic process

Exact source: GO:0042446

Members (80):
Aanat, Akr1c14, Akr1c6, Arnt, Asmt, Atp1a1, Bmp2, Bmp5, Bmp6, Bmpr1b, Cacna1a, Cacna1h, Chst8, Clcn2, Cyp11a1, Cyp11b1, Cyp11b2, Cyp17a1, Cyp19a1, Cyp21a1, Cyp27a1, Dab2, Dgkq, Dhrs11, Dkk3,
Egr1, Fdx1, Ffar3, Gh, Gm2044, Gnaq, H6pd, Hfe, Hif1a, Hsd17b1, Hsd17b12, Hsd17b2, Hsd17b3, Hsd17b6, Hsd17b7, Hsd17b8, Hsd3b1, Hsd3b2, Hsd3b3, Hsd3b6, Hsdl1, Igf1, Igf1r, Igf2, Lhcgr,
Mc2r, Med1, Mir205hg, Nr3c1, Nr5a2, Pcsk1, Pde8b, Pdx1, Pomc, Por, Ppargc1a, Prkcd, Prkce, Psg18, Rdh1, Rdh16, Rdh16f2, Rdh19, Rdh8, Rdh9, Rest, Scarb1, Scp2, Srd5a1, Srd5a2,
Star, Stard3, Stc2, Tspo, Wnt4
